microRNA set: Sp1
Species: Rattus norvegicus
Database: miEAA, TransmiR Transcription factors precursor

microRNAs (1):
rno-mir-31a
